Organism: Homo sapiens
Source: Enrichr library Virus-Host PPI P-HIPSTer 2020
Set type: human proteins that interact, or are predicted to interact, with a virus or viral protein
Resource: http://phipster.org/

Genes (21):
ATM, BAG3, BRCA1, CUL3, GRB2, PLS3, SFN, SRC, STAT1, STAT3, TERF1, TERF2, TSG101, UBC, UBD, YWHAB, YWHAE, YWHAG, YWHAH, YWHAQ, YWHAZ

Set: Human T-cell leukemia virus type I p19 MA (gene: gag)
